negative regulation of myeloid cell differentiation
Mus musculus, miEAA, miRPathDB GO Biological process mature

microRNAs (1):
mmu-miR-3078-5p
